PD230852
Homo sapiens, Probes & Drugs

Targets (5):
- ALDH1A1 (aldehyde dehydrogenase 1 family member A1): biochemical pActivity 5.05
- DNAB: biochemical pActivity 4.69
- MAPT (microtubule associated protein tau): biochemical pActivity 4.68
- RAD51 (RAD51 recombinase): biochemical pActivity 5.31
- TSHR (thyroid stimulating hormone receptor): biochemical pActivity 5.2
